Organism: Danio rerio
Source: FishEnrichr library GO Biological Process 2018
Set type: genes annotated to a Gene Ontology biological process

Genes (29):
arf1, arf2a, arf2b, arf3a, arf3b, arf4a, arfrp1, blzf1, ccdc93, exoc1, exoc4, exoc5, exoc6, exoc6b, golga7, golph3, golph3l, nsfa, nsfb, rab31, si:ch1073-165f9, si:dkey-102f14, si:dkey-245p14, si:dkey-27b3, stxbp6l,
sys1, trim23, zgc:110286, zgc:77650

Gene set: Golgi to plasma membrane transport (GO:0006893)
